Organism: Homo sapiens
Source: miEAA, GO Annotations indirect mature

microRNAs (331):
hsa-let-7b-5p, hsa-miR-100-5p, hsa-miR-101-3p, hsa-miR-103a-3p, hsa-miR-105-5p, hsa-miR-106a-3p, hsa-miR-106a-5p, hsa-miR-106b-3p, hsa-miR-106b-5p, hsa-miR-107, hsa-miR-10a-5p, hsa-miR-10b-5p, hsa-miR-1184, hsa-miR-1205, hsa-miR-1207-5p, hsa-miR-1226-3p, hsa-miR-1237-3p, hsa-miR-1237-5p, hsa-miR-1250-3p, hsa-miR-125a-3p, hsa-miR-125a-5p, hsa-miR-125b-5p, hsa-miR-1264, hsa-miR-127-5p, hsa-miR-128-1-5p,
hsa-miR-128-2-5p, hsa-miR-128-3p, hsa-miR-1287-5p, hsa-miR-130a-3p, hsa-miR-130a-5p, hsa-miR-130b-3p, hsa-miR-1321, hsa-miR-1343-5p, hsa-miR-135a-5p, hsa-miR-136-5p, hsa-miR-140-3p, hsa-miR-141-3p, hsa-miR-141-5p, hsa-miR-142-5p, hsa-miR-144-3p, hsa-miR-145-5p, hsa-miR-148b-3p, hsa-miR-150-5p, hsa-miR-152-3p, hsa-miR-153-3p, hsa-miR-1537-5p, hsa-miR-155-3p, hsa-miR-155-5p, hsa-miR-15a-5p, hsa-miR-15b-5p,
hsa-miR-16-5p, hsa-miR-17-3p, hsa-miR-17-5p, hsa-miR-181a-5p, hsa-miR-181b-5p, hsa-miR-181c-5p, hsa-miR-182-5p, hsa-miR-186-3p, hsa-miR-18a-5p, hsa-miR-1909-5p, hsa-miR-190b-5p, hsa-miR-1914-3p, hsa-miR-192-3p, hsa-miR-192-5p, hsa-miR-193a-3p, hsa-miR-193b-3p, hsa-miR-195-5p, hsa-miR-19a-3p, hsa-miR-19b-3p, hsa-miR-200a-3p, hsa-miR-200a-5p, hsa-miR-200c-3p, hsa-miR-200c-5p, hsa-miR-204-5p, hsa-miR-205-5p,
hsa-miR-20a-3p, hsa-miR-20a-5p, hsa-miR-20b-5p, hsa-miR-21-3p, hsa-miR-21-5p, hsa-miR-211-5p, hsa-miR-214-3p, hsa-miR-215-5p, hsa-miR-216a-5p, hsa-miR-216b-3p, hsa-miR-217-5p, hsa-miR-218-5p, hsa-miR-22-3p, hsa-miR-221-3p, hsa-miR-222-3p, hsa-miR-223-5p, hsa-miR-224-3p, hsa-miR-2277-5p, hsa-miR-23a-3p, hsa-miR-23b-3p, hsa-miR-24-3p, hsa-miR-2467-3p, hsa-miR-25-3p, hsa-miR-26a-1-3p, hsa-miR-26a-2-3p,
hsa-miR-26a-5p, hsa-miR-26b-5p, hsa-miR-296-5p, hsa-miR-297, hsa-miR-299-3p, hsa-miR-29a-3p, hsa-miR-29a-5p, hsa-miR-29b-3p, hsa-miR-29c-3p, hsa-miR-301a-3p, hsa-miR-301a-5p, hsa-miR-301b-3p, hsa-miR-302a-3p, hsa-miR-302b-3p, hsa-miR-302c-3p, hsa-miR-302d-3p, hsa-miR-302e, hsa-miR-3124-3p, hsa-miR-3130-3p, hsa-miR-3144-3p, hsa-miR-3148, hsa-miR-3150a-3p, hsa-miR-3156-3p, hsa-miR-3158-5p, hsa-miR-3175,
hsa-miR-3180, hsa-miR-3180-3p, hsa-miR-3184-5p, hsa-miR-3196, hsa-miR-32-5p, hsa-miR-3201, hsa-miR-320a-3p, hsa-miR-324-5p, hsa-miR-335-5p, hsa-miR-339-5p, hsa-miR-34a-3p, hsa-miR-34a-5p, hsa-miR-34c-5p, hsa-miR-3652, hsa-miR-3658, hsa-miR-3659, hsa-miR-3671, hsa-miR-3678-3p, hsa-miR-3688-5p, hsa-miR-3692-3p, hsa-miR-370-5p, hsa-miR-372-3p, hsa-miR-373-3p, hsa-miR-374c-3p, hsa-miR-375-3p,
hsa-miR-376a-5p, hsa-miR-376c-3p, hsa-miR-377-3p, hsa-miR-382-5p, hsa-miR-3934-5p, hsa-miR-412-3p, hsa-miR-423-5p, hsa-miR-425-5p, hsa-miR-4270, hsa-miR-4272, hsa-miR-4287, hsa-miR-429, hsa-miR-4301, hsa-miR-432-5p, hsa-miR-4328, hsa-miR-433-3p, hsa-miR-4418, hsa-miR-4430, hsa-miR-4433b-3p, hsa-miR-4434, hsa-miR-4441, hsa-miR-4469, hsa-miR-4475, hsa-miR-4488, hsa-miR-4491,
hsa-miR-449a, hsa-miR-449b-5p, hsa-miR-4505, hsa-miR-450a-5p, hsa-miR-4516, hsa-miR-4639-3p, hsa-miR-4649-5p, hsa-miR-4653-3p, hsa-miR-4657, hsa-miR-4658, hsa-miR-4685-3p, hsa-miR-4688, hsa-miR-4691-5p, hsa-miR-4694-3p, hsa-miR-4697-5p, hsa-miR-4718, hsa-miR-4731-5p, hsa-miR-4739, hsa-miR-4742-3p, hsa-miR-4743-5p, hsa-miR-4756-5p, hsa-miR-4763-3p, hsa-miR-4767, hsa-miR-4778-3p, hsa-miR-4786-5p,
hsa-miR-4787-5p, hsa-miR-4791, hsa-miR-483-3p, hsa-miR-486-3p, hsa-miR-486-5p, hsa-miR-491-5p, hsa-miR-492, hsa-miR-494-3p, hsa-miR-494-5p, hsa-miR-4999-5p, hsa-miR-504-3p, hsa-miR-5088-3p, hsa-miR-5089-5p, hsa-miR-509-3-5p, hsa-miR-509-5p, hsa-miR-5090, hsa-miR-512-3p, hsa-miR-518c-3p, hsa-miR-5194, hsa-miR-519a-3p, hsa-miR-519c-3p, hsa-miR-519d-3p, hsa-miR-520a-3p, hsa-miR-520b-3p, hsa-miR-520c-3p,
hsa-miR-520d-3p, hsa-miR-520d-5p, hsa-miR-520e-3p, hsa-miR-520g-3p, hsa-miR-520h, hsa-miR-522-3p, hsa-miR-524-5p, hsa-miR-526b-3p, hsa-miR-532-3p, hsa-miR-543, hsa-miR-544a, hsa-miR-548a-3p, hsa-miR-548ac, hsa-miR-548ar-3p, hsa-miR-548as-3p, hsa-miR-548au-3p, hsa-miR-548av-3p, hsa-miR-548az-3p, hsa-miR-548bb-3p, hsa-miR-548d-3p, hsa-miR-548e-3p, hsa-miR-548f-3p, hsa-miR-548h-3p, hsa-miR-548z, hsa-miR-552-3p,
hsa-miR-5582-3p, hsa-miR-5589-5p, hsa-miR-5590-3p, hsa-miR-567, hsa-miR-5693, hsa-miR-570-3p, hsa-miR-5702, hsa-miR-5703, hsa-miR-574-5p, hsa-miR-5787, hsa-miR-603, hsa-miR-607, hsa-miR-6074, hsa-miR-6079, hsa-miR-616-3p, hsa-miR-619-5p, hsa-miR-630, hsa-miR-638, hsa-miR-6499-5p, hsa-miR-6504-3p, hsa-miR-6506-5p, hsa-miR-6507-3p, hsa-miR-6512-5p, hsa-miR-652-5p, hsa-miR-668-5p,
hsa-miR-671-5p, hsa-miR-6721-5p, hsa-miR-6724-5p, hsa-miR-6729-5p, hsa-miR-6732-3p, hsa-miR-6734-5p, hsa-miR-6738-5p, hsa-miR-6743-5p, hsa-miR-6749-3p, hsa-miR-6754-3p, hsa-miR-6754-5p, hsa-miR-6756-5p, hsa-miR-6760-5p, hsa-miR-6763-5p, hsa-miR-6766-5p, hsa-miR-6770-5p, hsa-miR-6771-3p, hsa-miR-6773-5p, hsa-miR-6775-5p, hsa-miR-6781-5p, hsa-miR-6790-5p, hsa-miR-6792-3p, hsa-miR-6805-5p, hsa-miR-6816-5p, hsa-miR-6825-5p,
hsa-miR-6826-5p, hsa-miR-6828-5p, hsa-miR-6837-3p, hsa-miR-6842-3p, hsa-miR-6867-3p, hsa-miR-6878-5p, hsa-miR-6890-3p, hsa-miR-6892-5p, hsa-miR-7106-5p, hsa-miR-7113-3p, hsa-miR-7151-3p, hsa-miR-7154-5p, hsa-miR-7156-3p, hsa-miR-718, hsa-miR-744-3p, hsa-miR-744-5p, hsa-miR-766-5p, hsa-miR-769-5p, hsa-miR-7853-5p, hsa-miR-7856-5p, hsa-miR-8485, hsa-miR-885-5p, hsa-miR-889-5p, hsa-miR-891a-3p, hsa-miR-92a-1-5p,
hsa-miR-92a-2-5p, hsa-miR-92a-3p, hsa-miR-92b-3p, hsa-miR-93-5p, hsa-miR-937-5p, hsa-miR-939-5p

microRNA set: brain morphogenesis (GO:0048854)
